DNA topoisomerase type II (double strand cut, ATP-hydrolyzing) inhibitor activity
Escherichia coli K-12, Gene Ontology annotations

Binds to and stops, prevents or reduces the activity of ATP-hydrolyzing DNA topoisomerase. ATP-hydrolyzing DNA topoisomerase catalyzes the DNA topological transformation by transiently cleaving a pair of complementary DNA strands to form a gate through which a second double-stranded DNA segment is passed, after which the severed strands in the first DNA segment are rejoined; product release is coupled to ATP binding and hydrolysis; changes the linking number in multiples of 2.

Identifier: GO:0008657
Synonyms: DNA gyrase inhibitor activity
Parent terms: is a enzyme inhibitor activity; is a ATPase inhibitor activity; is a DNA topoisomerase type II (double strand cut, ATP-hydrolyzing) regulator activity
Aspect: molecular function
Evidence codes: IBA biological aspect of ancestor; IDA direct assay; IEA electronic annotation

Genes annotated directly (2):
- sbmC (DNA gyrase inhibitor): enables, IDA PMID:11777918; IEA; IBA
- yacG (DNA gyrase inhibitor YacG): enables, IDA PMID:18586829; IBA; IEA
